Organism: Sus scrofa
Source: Gene Ontology annotations
Aspect: biological process
Evidence codes: IBA biological aspect of ancestor; IEA electronic annotation; ISS sequence or structural similarity

Genes annotated directly (2):
- EGR2 (early growth response 2): involved in, IEA; ISS
- XPO6 (exportin 6): involved in, IEA; IBA

Genes annotated directly: involved in, IBA (6):
CCHCR1, CSE1L, NUP160, NUP88, RANBP17, RANBP3L

Genes annotated directly: involved in, IBA; IEA (4):
DESI1, STRADA, STRADB, XPO4

Genes annotated directly: involved in, IEA (10):
- RAN (RAN, member RAS oncogene family)
- CALR (calreticulin)
- PKD1 (polycystin 1, transient receptor potential channel interacting)
- XPO1 (exportin 1)
- XPO5 (exportin 5)
- NUP42 (nucleoporin 42)
- ZDHHC18 (zinc finger DHHC-type palmitoyltransferase 18)
- NUTF2 (nuclear transport factor 2)
- ANKLE1 (ankyrin repeat and LEM domain containing 1)
- TGFB1 (transforming growth factor beta 1)

GO term: protein export from nucleus
The directed movement of a protein from the nucleus into the cytoplasm.
Identifier: GO:0006611
Synonyms: protein export from cell nucleus; protein export out of nucleus; protein transport from nucleus to cytoplasm; protein-nucleus export
Parent terms: is a intracellular protein transport; is a nuclear export
